Acute Kidney Injury (part 2 of 3)
Homo sapiens, Harmonizome dataset CTD Gene-Disease Associations

Sudden loss of renal function, as manifested by decreased urine production, and a rise in serum creatinine or blood urea nitrogen concentration (azotemia). (Human Phenotype Ontology, HP_0001919)

Link: http://ctdbase.org/detail.go?type=disease&acc=MESH:D058186
Set type: disease
Association: gene-disease associations by manual literature curation
Measurement: association by literature curation

Genes, continued:
PTTG1IP, APOF, AMDHD2, AFMID, BICC1, WBP1L, TGDS, PCM1, ABTB2, TDRD7, NFE2L3, NDUFS3, E2F5, WNT11, LACTB2, ASIC2, FRMD4B, ABHD14B, CDV3, FKBP11, ADRA1D, ATP1A2, PDE4DIP, TNFAIP2, SOX17,
RPS19, HK2, NTF3, PTGER4, HFE, ATAD2, ATP5PO, ITIH4, PLAAT3, PERP, CDKN2D, CCPG1, FGL2, STK17B, ABCC9, MPC2, PLCD4, NTN4, PCBP4, SH3YL1, TRIB1, CPSF6, BIRC6, NETO2, RNF213,
ZMPSTE24, C3AR1, SEC14L3, ARHGAP9, BCLAF1, LAMB3, IL15, CYP3A7, ATP2B1, PAQR9, TUBA1C, IBSP, RBM25, DDX6, PRDM2, RAPH1, ZFAND5, MPZ, BCAT2, PLPP2, ALDH18A1, IFIH1, PMEPA1, MAPK13, GYS2,
POLA2, TGFBR3, FCGR2A, GDF10, CAPRIN1, GLI1, DDX17, ADRA1A, TPM3, TSHB, DUT, CCKBR, TLR3, WNT10A, FANCL, REST, MTFR1, SLC30A10, UBR4, DNAJC1, PEX13, TM6SF1, ACOT9, C1QTNF4, UGT2B4,
THRB, CERS4, CA14, ATP7B, SKP2, DSP, NASP, RPA2, AGO2, NLRP3, CBL, RPS3A, SOX11, CLDN7, CYP2F1, PSMC3IP, RFC2, PPIC, MAPKAPK3, LIMCH1, CTBP2, GALK1, TCF12, CAP2, FBXO9,
SLBP, PRKAB2, PPP1R1A, HGD, OSBPL1A, NRN1, KLF13, ACOT4, USP1, SELENOM, ST6GAL1, DCLK1, CYP4B1, PRKAR2B, PDHB, AQP7, CACNA2D1, HSD17B12, CTF1, ACAA1, FZD7, CSNK1D, SCN5A, CORO1A, PTMS,
CASP10, SLC25A5, FKBP10, IL17A, SP4, ERMP1, SBNO1, SLC25A19, CYB561, PCBP1, PRRC2C, TAFA5, ITGB5, PRIM1, XPC, SHH, FBXO5, ALDH7A1, ADCY6, NCOA7, CYP2J2, TSHZ1, ADRM1, SIRT3, ATP6AP2,
BMI1, MAPK7, PCP4L1, B4GALNT1, AGPAT5, SUSD2, ITGA5, RACGAP1, PSMB1, NCOA3, BASP1, PEBP1, PSMA2, DHRS4, ANK3, IRAK2, SLC6A9, HHEX, HTR3A, CSK, PROSER3, SYTL1, DAPK1, FGFR3, STAT5A,
FOLR1, LRP5, POLD4, ABHD5, SLC27A5, RAB8B, DDAH2, HMGN3, INA, HIBADH, GPLD1, PAX8, PASK, GJA4, TARS1, MBNL1, AKAP1, RAB4A, RHOBTB1, PAK3, CUL3, S1PR3, ST3GAL6, ACTN2, ALG2,
FLRT3, FCHSD2, C8A, SERINC1, BAG4, KANK1, BMP2K, TOMM70, MOCS1, ZCCHC7, RRAGC, FAABTP, DEPTOR, COPE, CPE, CIDEA, PTPRC, SORBS1, CXADR, ALDH1L1, AGR2, PGM1, TTC3, TRPV4, DLAT,
RPLP0, KCNJ2, ENPEP, NR1H2, MBL2, IDE, KIF23, ACOT1, MAF, MIR155, BCOR, TMED7, TP53BP2, TMCC3, BRAP, SOX7, STK40, DIO2, PSMC5, ATR, S100P, RPS20, NTSR1, SDHB, NCEH1,
SCMH1, XAF1, CLTC, MYO6, SRPX, RAB30, RETN, MVD, F5, YWHAQ, PCDH7, KCNJ8, CS, LIMK1, PPP5C, GALT, PEG3, DOCK4, TMEM176B, PCOLCE2, PLEKHO1, CUL1, TIFA, ST3GAL4, FRK,
KCND3, FMOD, HSD17B7, CCNF, CA3, SLC6A6, NFIA, ENO2, BOK, ABLIM1, KYAT1, N4BP2L1, KCTD12, AADAT, APOC2, CD53, WFDC2, SYN2, PTPN3, SLC51B, HNRNPH1, GRPEL1, TRPV2, UBE2H, TP73,
OAS1, SLC25A10, CYP2A6, HMMR, KRT17, APBA3, PLIN3, NDUFA10, ATG3, TRPC5, SCHIP1, RGS8, IGSF1, HCRT, TCEA3, TRIM22, RHBDF2, PXDN, NPC1L1, LGALS9, DSG2, LMO4, ARID2, MARS1, TBC1D8,
DLST, TMEM106B, GIPC1, OXT, HSD3B1, ANP32A, SERPIND1, CAST, LOXL1, CXCL3, TES, ZBTB20, CEP20, ADRA2C, ILF3, IL4R, PYGB, SGK2, DHRS7, SLC38A4, DUSP14, SLC25A3, ALDH4A1, SLC67A1, TOPBP1,
PSPH, RUNX1, GRIN3B, SECISBP2L, ITPKB, FAM117A, PRRT1, GABRB2, NCAPG2, CASR, TPT1, GABRB3, TNFRSF9, GLUD1, TMTC2, THNSL2, SLC29A3, H4C8, PCYT2, SDHD, CAPZB, CREB5, ICAM2, TENM3, SLC44A1,
RBM5, FLI1, FOXA3, ADAMTS4, STK17A, ARL5B, IRF2, DAO, SPRY1, NAPEPLD, SLC25A37, EEF1A2, PDGFC, COPS4, H4C9, PSMD4, DACT1, GLB1, CAVIN2, ARHGAP45, MAPK12, SDAD1, NMNAT1, MTHFD1L, MIR146A,
CDH3, RBM17, RCOR1, SERTAD4, RPL17, TRIM38, FKBP8, TIPARP, EIF5A, GUCY1A1, SOCS1, SCP2, TXNL1, ANXA6, MAFK, SELENOW, LAMA5, TRPA1, FGFR2, ADCY5, NMI, VAV3, P2RX4, ACY1, CCAR1,
SMAD5, APRT, SLC19A2, SRPRB, TOMM20, OXCT1, TJP2, PSIP1, PLXNB2, SCG2, CDH5, TIMM23, IRF6, RSRP1, PNPLA3, PARVA, ABCG8, GHRL, NR1H4, TFF1, IFNB1, HSPA6, RMND1, BCL2L12, POLR3D,
GLB1L, LYPD6, NUDT18, CD24, GRM1, ADCYAP1, ASPH, HRH2, E2F2, CRTAP, APBB1IP, NAP1L5, NTNG1, LHX6, LRPPRC, RIPOR2, AIF1L, SLC25A45, SLC25A12, BCAM, MYH3, KRT10, PLOD3, USP14, CREG1,
ADAM8, ADAM9, SLC13A2, FRZB, FBXO30, SCNN1G, NME4, SLC5A6, KLF15, SERTAD1, IDO1, SEMA3C, GBP1, XRCC3, RGS5, CCL17, DRD4, IGFALS, SLC7A2, MELK, HSD3B2, MITF, USP9X, FLRT2, DOCK8,
RAD54B, MYBBP1A, LRPAP1, ARHGAP26, TRIM28, IRX3, ANKRD11, SERPINF2, SLC3A1, FCGRT, DRAM1, MEF2D, UQCRFS1, RNF13, GRB7, ASIC1, ADD1, PIM3, STS, ITGA4, PLA2G6, CDC34, HNRNPA1, NFATC1, PRIM2,
EMP2, GART, FBP2, RAPGEF4, TST, RBM3, MFAP4, SLC16A10, BMF, FNBP1, IDH3A, RANBP1, PLCB4, MYO5A, DENND2B, MLYCD, PLCD3, MXRA7, ULK2, NFX1, POLR1H, COPG1, TLK2, GCSH, STRIP2,
GGCX, MIB1, ACYP1, SLC2A8, TGIF2, ALCAM, DUOX1, HSPB9, MAST4, GPR107, LARS1, SLC26A5, EIF2AK1, COL14A1, CDK2AP2, HTR1D, FAM111A, CBX7, DNAJC10, GLRX3, MATN2, CPM, PIK3C2A, KLHL21, LGR5,
CSNK1E, TUBB4B, KCNB1, EHD1, ENAH, LTBP4, FNTB, AGL, MC1R, DAD1, SEC62, PDXK, SFRP1, LAMP2, PSMA1, MYO1B, TNS1, PSMC4, FEN1, CXCR2, NEK2, SLCO1B1, YWHAZ, SERPINB9, TUBA1B,
GNE, PCTP, PSMC6, PON3, IL16, SOAT1, GABBR1, NOLC1, LUM, RSRC2, ARPP19, CAMK2G, MIR34A, MPZL1, BAG2, ITPKA, SEC31A, PMS1, ANK1, TNFRSF8, NME7, OPRD1, KDELR2, RTKN, SF3B1,
NACC2, INSM1, NDUFB3, PLXNA3, TCEAL8, ECHDC3, GLCE, UNC13B, RCL1, DNAJC7, PAK6, ABHD11, TRIP12, FTL, MAP3K13, RSPRY1, SIGMAR1, FANCI, TNFRSF25, GPRC5A, CAMK2N1, DDIT4L, ST3GAL5, CADM1, IL6R,
NEK9, TBPL1, GNG3, MAN2B2, CDC42SE2, SMG1, TERF1, A1BG, PDIA2, TSG101, PLCXD1, SYT13, EPHA2, ERCC4, CD63, AADAC, CKAP4, STBD1, ARHGEF2, SPAG9, PRPS1, TUBG1, TUFT1, TJP3, AMD1,
NDUFA3, CPNE8, COLEC12, AASS, NPC1, FCER1G, RIPK1, CALU, CH25H, DLG1, PER3, SOX18, THBS2, STK39, HTR2C, MAP1A, OS9, DCAF8, ARHGAP24, ARPC4, NELFE, HRG, TOR1A, PEX3, AP2M1,
CAPN6, RNF144B, SMPD3, BAG1, GRM5, HTR7, ITGA6, CGB3, DHRS3, SFPQ, CDCA7, NPY1R, CCNC, CSNK2A2, H2BC21, MBNL2, DUSP2, HAO2, NUCKS1, PPP1R14A, PARD3, RGS10, CTNND1, GTPBP2, RPL32,
PSD3, CD93, UCK2, EFNB2, SAP30, FXR2, HERC1, CUEDC2, AKIRIN2, RREB1, RIOK2, RAC3, IFNAR1, MICAL1, TSPAN6, SEMA4G, MTCP1, GEMIN8, MTERF2, SOCS7, RAB6A, PSMD13, PITPNA, CLPX, ITPK1,
RYBP, SRSF6, PPP2R5A, ISOC1, ZIC1, CREB3L3, SAA4, HNF1B, PLEKHA2, PRPSAP1, AGXT, STOM, PDHA1, UBB, ETV5, SLC39A10, LIPA, TUBB2A, INSIG2, AVPR1A, SLK, YBX3, SLC4A7, ITGB8, MYCBP2,
AUH, DRD5, S100A13, PNN, BRD2, ARHGAP29, ACAN, KIF18A, POLE, CSNK2B, TRAF3, DYRK2, CTPS1, ANKRD10, TNFSF12, DDR2, CAMP, AACS, MYBL1, PNPLA8, MAP2K4, FGFR4, NT5DC2, RRM1, GRB14,
SLC13A3, PSMB10, CDKN2B, CPEB3, BCL2L13, PPIH, HSPB3, TK2, RCN3, WAS, CAMK1D, NR2C1, CORO1C, TFB1M, FABP6, GFOD1, PKMYT1, TAOK1, IL12RB2, NKX2-1, WASL, PLEKHA1, RPN1, TMEM43, ERGIC2,
ITCH, SPATA18, PABIR2, RPAIN, CAPZA2, ISLR, SCFD1, MAT2B, SOWAHC, FAM114A1, CREB3, RDH16, ELMOD3, SMS, SCCPDH, SACM1L, ELF2, RAB43, IL15RA, PRSS16, APOLD1, HSPA12A, PELI2, HPS1, SORBS2,
AP1S1, HNRNPR, CARHSP1, COX6C, DLL1, UBQLN1, CUX1, HHIP, PGM3, S100A1, MPEG1, PIGR, GABARAPL1, C2, ITPR2, NGEF, PDE4A, DBH, TRIP13, KLK3, FAM222B, CACFD1, HMG20B, RAD51C, PSMA5,
AMACR, ATP1B3, H2AC6, HBP1, KIF1B, ACSF3, TTLL11, MIR132, PPP1R3D, SOS1, HOPX, TMED2, CALB2, SMAD6, PRKAR1A, AGPAT3, PPP1R3B, PPRC1, DNAJA4, NUDT1, HMGCL, ADAMTS5, MERTK, IFITM2, MBD1,
ESM1, ARHGAP18, CHSY1, NIT1, ANP32B, PRMT2, RPL9, C5AR1, RHBDF1, ATL2, UBR2, ATOX1, NPDC1, PLSCR4, CD2BP2, HSD3B7, AGTPBP1, KHDRBS1, PPP2R5C, BBS4, PABPC4, PXN, ADH7, FANCD2, CNN1,
CNN3, KMT2A, IL24, PCSK4, RNF125, RND2, PHYHD1, GALNT11, G6PC3, RHOD, UGGT2, RAB2A, TMEM63A, NEK1, ING2, PDE1B, SEMA3E, TOM1, TSPAN3, LDB2, FKBP2, SPDL1, ADORA3, TXNRD2, KCNA5,
SSR1, CMPK2, TIMM10B, RIGI, MARCKSL1, CYLD, TYRP1, SLC16A7, CACNA1D, SON, CCR6, FGF9, CENPE, HNRNPF, QDPR, TOB2, PIN1, PURA, PIK3R2, GRIK5, NPR2, BORA, TSC22D2, RFTN1, PNISR,
MATK, ROBO1, CUL4A, SOX9, TOP1, ROCK2, MYLIP, VCP, MX2, BCAR1, CYB5B, SC5D, MMP10, POLE2, HMGA1, SH3KBP1, COX6A2, KRT15, ECM1, NOP56, PFKFB4, CDK5R1, CSE1L, NUDT7, TRIM16,
NPPC, CD274, KDM3A, GAS7, SACS, TSPAN8, RPS8, CPN2, PHKB, ACTR1B, KCNH5, PRKAR1B, TMEM184B, TMEM125, YOD1, CUL7, RPL7L1, B9D1, PRUNE1, KANK4, SLC28A1, MFNG, RALB, DNAJA3, NDUFA9,
VRK2, LILRB3, TRAFD1, RUNDC3B, NARF, UTP20, MIS18BP1, CAPN7, CENPA, CCR1, TMEM163, FOXN3, IFI35, STK10, POLE3, RGS17, NDUFA13, PIP4K2A, PDGFRL, DNAJB2, RASGRF1, ATG12, GJA5, GRHPR, MPDZ,
SMC3, PCCB, PANK1, RACK1, H3-3B, KIF15, SLC37A4, SMC2, INKA2, DIPK1C, GANC, DNAJB12, B3GNT9, GPR6, CSF3, NRCAM, MAP4, LTA4H, CSF2RB, SCGB1A1, DDX5, FLNC, EI24, SNX10, PLCE1,
EIF2S2, DPYSL3, BCR, NISCH, NKX3-1, COX7C, RCAN2, EFNB1, CDCA3, PPP1R3C, ECT2, AKR7A2, KRT1, PDK3, RAPGEF2, GTF2H5, PIDD1, ZFPM1, DPT, NEK4, PRP4K, SCLY, PAFAH1B3, GRIK2, PAIP1,
RETREG1, NCF4, EHD4, SLC26A1, BNIP2, SUCLA2, PALM2AKAP2, GPM6B, NTHL1, SEPHS1, SEC63, HLA-G, NOTCH4, CD27, LSM6, GTF2H4, BLOC1S6, MTPN, ERO1B, ZC3H13, BRD4, PSPC1, ATP6V0B, RNF141, ANGPTL6,
PRCP, EYA2, TTC9, CHDH, PKN2, RAB21, PNRC2, AFM, RNPS1, UGT1A5, FPGS, EXO1, NAT1, ITGAL, INMT, MRPS6, RGCC, UBE2L6, RECK, NNMT, NABP1, RBM39, TTN, PPP3R1, ARID1A,
NTRK1, PODXL, NKAIN1, DDI2, HLA-F, INSC, OMA1, MTHFSD, SS18L2, SLIT1, DRAP1, ADCK5, SLC35A3, FASTKD5, SPATA2L, CAMKK2, CBX5, MAPK11, RHEB, NDUFV2, RAD23A, CLDN2, ARF1, PTPN12, MACROD1,
FXR1, KIF3A, KLF7, TLN2, BMP5, MAGED2, EVL, SHISA2, VAMP1, PGAM2, SERPINA10, ZMYND8, DUSP3, USP7, SNAP25, COQ8A, ASF1B, SLC6A2, ZCCHC24, EPG5, UPF2, CDYL, PHF6, HDAC7, APLNR,
NANS, SPATS2L, LAD1, PDCD10, RAB8A, ARMCX2, PTBP2, SUMF1, CDK19, RAB24, UBE2S, MED10, RO60, DENND5A, CUL4B, SRR, GUK1, ZDHHC14, SMARCA1, IL27RA, NDUFC2, OSTC, SH3BP2, L3MBTL3, ASH2L,
YPEL3, OPALIN, MGAT4C, HSD17B3, BARD1, LIN54, REG3A, PIK3CD, CCR7, ABCC12, RASA1, RPL7, CXCR1, TM7SF2, NR2F6, MAP2K5, CRK, CA12, EIF4G2, UGT1A4, UQCRC2, MTHFD1, RPS2, ACSL3, SKA1,
PSMD11, P2RX2, TUBA8, KCNK5, NHERF2, PELO, ATP5MF, MAN2B1, ACAD9, GPI, SLC23A1, AIFM2, COX7A1, HEY2, IPMK, BLTP3B, ANKMY2, COQ4, DCAF6, TMEM64, SYN3, MORC4, NAALAD2, ATOH8, SLC43A2,
HGS, TENT4A, ANXA10, FDX2, SHPRH, MSR1, RAD51AP1, HADHB, GATA2, PECR, TSC1, TWIST1, DHRS2, ADH5, EPS8, SULT1A3, RDX, TNNC1, SLC17A8, NEDD8, CSRNP2, GNG4, SLC24A3, FXYD6, AGFG1,
MTHFS, SAXO6, SNRNP25, ORAI1, PDZD2, AIG1, ABTB3, MBD3, UGT2B28, DEPDC7, TLCD4, RMND5A, SLC5A5, LNPEP, XRCC4, SLC31A2, CSRNP1, BAIAP2L1, PMM1, ACSM3, HLA-C, CHRNE, MPST, TGOLN2, MAL2,
ELF1, NDUFS4, LRBA, RAB3B, TAF9B, PAM, CRABP2, PSMA4, PSRC1, TRPC6, YWHAH, IFI27, GK, CCL8, UQCRC1, ATP2B4, ITGB3, MLH1, ARL2BP, PGS1, KLHL27, ABHD17A, KLHL25, NAPB, GPR137C,
MED21, COL4A4, MIR26B, MRPL3, CCDC93, RNF113A, RNF24, STX16, ZIC2, DCX, CBLL1, KDSR, RAB5B, UBE2G1, APBB1, S100A14, CLK3, PEX11B, HAX1, ECHDC2, RNF6, NUDT16L1, SENP5, UBE2A, ALPK2,
PCBD1, ADAMTS2, STAM, TRMT1, KIFAP3, PHF14, ADAM10, PITPNC1, CLMN, SCN1A, EXT1, ATIC, ARL4C, PGM2L1, TRA2A, SLC39A6, RBMX, CACNA1H, PAX3, NCALD, RIT1, CBFB, KIF11, RGS1, HSD17B6,
MT1H, LPO, NAB2, PABPC1, UGT3A1, FTMT, RPH3A, GPR20, POGLUT1, SLC7A1, ALDH1B1, CD69, HAS2, NID1, INHA, SLIT2, TOP2B, IFNA1, MARCO, APEH, SLC25A30, DNAJC12, CALCRL, BDH2, DEK,
ENDOD1, BTF3, ARL4D, ANK2, TAX1BP3, LGR4, IFI6, POLQ, RAB20, KCNJ6, CAPNS1, KLF12, RALGDS, SLC25A13, IRF8, STXBP1, FRMD4A, SRPK2, TPP2, INHBB, NFIX, PHACTR2, SBSPON, FKBP14, ABCB9,
AVIL, TCEAL9, EEA1, KLF3, METRN, GPR19, POU3F1, DDX39B, SLC25A23, HJV, WWC1, CXCL6, COXFA4, ARSA, GYPC, DPYS, TMTC4, EFNA5, PARP9, FNBP4, NPHP4, UGT2A3, NAA38, ST3GAL2, BCO2,
YPEL2, PTPMT1, C8G, MIR150, TUT4, MIR214, IL20RB, SWAP70, AMMECR1L, BFAR, COIL, MIR27B, SPPL2A, ATG4B, NPRL3, OLIG1, ST8SIA3, RTCA, RBM34, ING4, ACP6, SUPT3H, PYROXD2, GPRASP3, GPR39,
TUBGCP3, SLC6A7, NAT2, FMO3, H19, INCENP, CHAF1B, CCL1, BRIP1, EAF2, ANTXR1, CAV3, CPD, STARD4, CD3D, TRAF5, ATP5MC3, ZWILCH, GNAO1, OGN, GPR137B, EDEM1, SERP1, HINT1, ATG7,
DLGAP5, NCAM1, NEFL, GMNN, AHNAK, TMC5, ABLIM3, CRADD, GDPD5, CD5L, RPL4, EPRS1, SCAF11, TMCC1, MRPL49, IMPACT, TAF9, TRIM25, IPO5, DCAF11, TLN1, EZH1, NDUFB6, SLC39A11, ERC2,
FBLIM1, GTPBP4, TOR1B, PJA2, PLIN4, ARAP2, LDHD, HDHD3, RALGPS2, CD46, ANXA11, BAZ2B, TIMM13, TEP1, GOLM1, KCNN2, MT1F, BSG, CELF2, MTSS1, PPM1D, VDAC2, SYT3, HOXA3, STK16,
MAST3, GPSM3, SULT1E1, UHRF1, APC, SLC1A1, SHANK2, HNRNPAB, KNTC1, RANGAP1, CBX3, GRK3, NEK6, COCH, TRPM7, CSTF3, TPR, MYL1, FNDC3B, ATP6V1B2, MEX3B, HIVEP2, ARAF, RPL10A, MAP3K14,
APOD, PAX6, IL3RA, RNF149, ADPGK, HLA-A, IFT70B, GPC6, MRPL15, ERCC8, HOOK1, VNN3P, ACTR1A, PAQR7, LARP4B, CLCN4, REPIN1, BCL7C, CILP, QTRT1, MED27, EPM2AIP1, GDF11, EARS2, PPM1M,
RASD2, TMLHE, PDS5B, CALM3, PRDX4, VKORC1, DIO3, SFTPC, PPP1R10, CFP, PDSS1, MEIS1, ANAPC5, AEBP1, TMBIM1, GLG1, KLHL7, PRKCSH, CMTM6, EIF4E2, FZD8, REEP3, TMEM45A, MYL6, KCNE3,
PNKD, CIITA, SLC15A4, AFAP1, TMF1, HYAL1, SEC23B, HEATR1, HPCAL4, YES1, HECA, DNAJC5, SCARA5, PRKAG2, RERG, MYH14, PGC, SLC45A3, HEBP1, KAT6B, OTUD1, PSMB5, ITGA1, UFD1, WDHD1,
B4GALT1, RHBG, ARID5B, ETNK1, SARDH, CHGA, CABLES1, ATXN3, ADHFE1, SLC26A4, PSMA6, CCR4, DLK1, PROX1, FLNA, PSMD1, HDAC2, GC, RCAN1, GSTM5, FBL, SAMD4A, GDI1, MMAB, UBA52,
CHCHD6, SLC4A2, PLEKHF1, NFATC2, SUCNR1, AUTS2, TCEA1, KCNK3, GNA12, MANSC1, YTHDF2, MANEA, ONECUT1, SETMAR, NAV2, TRIM26, ABHD6, MECR, ZNF217, SLC7A8, TMEM86A, TFDP2, LIMK2, CCNH, XPR1,
FLOT2, MYL3, FNDC3A, IKZF2, MID1IP1, RRP12, BHMT2, WWTR1, TRAF3IP2, RGL1, CA8, TUBB1, EPC2, TNFSF14, NRTN, HOMER2, CCRL2, RCBTB1, SPINK1, RFK, PALB2, PLEKHG3, RNF11, RPS10, CALCB,
C7, FAM107B, AIMP2, DDX3X, TSPAN5, NEBL, STX1A, SUOX, PI4KB, SFTPA1, RFC4, EDN3, OXTR, TUBB2B, CYP2S1, SULT1B1, NPTXR, TRMT44, NUMBL, ABCB5, FEZF2, PARN, POLM, PPP4R2, MARVELD2,
TAB3, METTL8, NEURL2, CNNM4, SPC25, PLPP3, PDILT, GYG2, SHROOM4, AIF1, CDH11, PHEX, TIA1, EHMT2, NFYB, RPL5, PLAA, UBE2D3, KCNJ11, CLCA1, TCN2, ETV4, CX3CR1, RDH11, GABRA4,
SPRY4, DDT, SYNJ2, GATA1, SLC17A7, ANAPC1, PSMD14, PPAN, HOXA5, KLC1, GRIA4, PPP1R14B, RNASET2, ACVR1, SALL1, SAMHD1, MACROH2A1, ATP5ME, CLK4, KMO, TLCD1, RBX1, INTS6, ETV6, CTPS2,
RASSF2, COQ3, CRY2, SGK3, IFNAR2, CYB5R1, SMOC1, SUB1, ACP1, MORF4L2, FH, AHCYL1, EFEMP1, SYT7, CHST11, IGSF8, CLEC4F, TBC1D15, DSN1, SPIRE1, ACVR2A, FZD3, STARD5, LDLRAD4, SPTLC3,
KLHL23, DBNDD2, NDUFB7, ABCA7, SPEN, NAPG, TMEM123, PRSS35, ADH1C, NUDT9, THRAP3, SYBU, PRELP, USP25, SEC61G, VPS41, MTMR6, DMXL2, RBM47, RAB38, CYP4F3, TMEM106C, MYH1, MCHR1, GABRG2,
PDP1, SIAH2, NANOG, NOG, CRELD2, CCT6A, SLCO3A1, PTPRO, MAFB, CHCHD7, ANKRD13C-DT, CST7, DNAJB14, CMPK1, SEMA5B, SETDB2, CCDC120, RSL24D1, NCAPH, ALPP, ACSS1, N4BP2L2, YBX1, ITGB7, SEC14L1,
SH3BGRL, PLCG2, PTPRZ1, HSPB7, CSPG4, TNRC6A, TYK2, REV1, PDE10A, NMU, TUSC3, DEGS1, DDB1, STAU2, DNAJC2, MLLT3, SERTAD2, SSBP1, SASH1, MASP2, RPL21, SLC2A5, NBL1, PFN2, MAPK6,
DFFB, NCAPD2, GTSE1, SHCBP1, TMPRSS2, PTPN18, SYT5, NDEL1, RSRC1, MOK, COL27A1, PSMG1, CAMTA1, UBL3, HSPB2, MRM3, PRKRA, ATL1, TMX4, ZFYVE16, LANCL1, ZFX, TXNDC16, MPP1, MLF2,
ACTR2, ATP8B2, MBTPS1, RPL34, PLXNB1, MFAP5, MARCHF2, WTAP, GAK, STAM2, SLC33A1, LRP11, S1PR5, PPIL4, NHSL1, MNAT1, PRR16, ANO6, PLA2G7, IRF7, SLC17A6, RASA3, RBM24, UBTF, SYNPO,
YRDC, PCP4, GNA14, UQCRB, AHSA1, MMP16, ETF1, RCN2, IDH3B, GMPPB, STK38, JDP2, EML2, CELF1, FRMD6, DTX4, LRP8, PAPPA, APOA5, FBLN2, CBLB, CLUL1, MUCL1, MIR342, ATP6V0A4,
P2RX7, WDR73, SPAG5, SLC39A2, CLDN3, ZSWIM5, SYT9, SUPV3L1, ENTPD3, NEUROG1, CTNNBIP1, PAQR3, APOL3, ZBED3, RPE, RAB7A, KLHL26, PSTPIP2, CORO7, NOS1AP, POLR2H, DTX3, CCDC127, MIR375, SPIB,
POLB, TRAF1, PRKN, PSMB6, FIGNL1, COL7A1, MSX1, RUNX3, ATP2B2, HIVEP1, HNRNPDL, RPS3, LIAS, CHKB, SLC22A23, MAGOH, TMEFF1, SHOC2, SEH1L, MORC3, ECE2, PITPNB, ASH1L, PNMT, TICAM1,
NDUFAF1, GREM2, NRG4, PXK, RBP2, NDUFB5, GMPPA, SMURF1, ACKR5, NT5C2, NOL8, MARCHF7, RAB1A, CTHRC1, SEPTIN8, SEPTIN6, SOX6, BLMH, PIK3AP1, CGNL1, CNMD, TIMM10, RASAL2, SOCS6, TRIP10,
SYT11, SLC2A6, HUS1, PAN2, GCNT3, G3BP1, MEIS2, GTF2H1, PLD3, EPHA4, ABCB6, MSRA, BMPER, CHCHD10, PKIA, TMED9, POLR3K, KCNK2, KPNA3, FGF12, GALNT3, FLT4, CLCF1, SEC24D, TMEM140,
BACH2, WFS1, NDST1, CD163, EPS8L2, DMGDH, TRIO, GCAT, THPO, FOXC1, CLDN11, ERCC2, STC1, STEAP4, MDM4, SERBP1, BHLHE41, STAT4, OPA1, GCGR, USP15, TOMM40, NPAS2, MAPK8IP1, LRIG1,
JMJD1C, FXYD1, FARSB, TAX1BP1, RHO, TIMM9, SLC28A2, COX15, CYTIP, RBM14, CISD1, NDUFS8, PTER, PSME3, BCKDHA, SH3BP5, MAGI1, KIF5B, LPAR1, CYP26B1, CAMK2B, NCAPG, PPARGC1B, SLC18A1, KCNA4,
UBA1, CD84, CAP1, SLC17A3, ABI2, SLC35F2, WDR3, ZNRF1, FBXO31, TAF7, TIGAR, ATXN10, CLPTM1L, ANGPTL3, IGF2BP2, MANBA, DYRK3, NDUFB4, STEAP2, ARHGEF26, PBX3, CHD1, ARHGEF12, AKT1S1, RBM15
